Organism: Arabidopsis thaliana
Source: Gene Ontology annotations
Aspect: molecular function
Evidence codes: IBA biological aspect of ancestor; IDA direct assay; IEA electronic annotation

Genes annotated directly (11):
- AtPOT1a (Nucleic acid-binding, OB-fold-like protein): enables, IDA PMID:17627276; IDA PMID:27651456
- KU70 (ATP-dependent DNA helicase 2 subunit Ku70-like protein): enables, IEA; IBA
- KU80 (Ku80 family protein): enables, IEA; IBA
- TBP1: enables, IDA PMID:22859734; IEA
- TRB2 (Homeodomain-like/winged-helix DNA-binding family protein): enables, IDA PMID:22859734
- TRFL1 (TRF-like 1): enables, IDA PMID:15688221; IEA
- TRFL2 (TRF-like 2): enables, IEA
- TRFL4 (TRF-like 4): enables, IEA
- TRFL9 (TRF-like 9): enables, IDA PMID:15688221; IEA
- TRP1: enables, IEA
- WHY1 (ssDNA-binding transcriptional regulator): enables, IDA PMID:17217467

Genes annotated directly: enables, IBA (7):
- STN1 (Nucleic acid-binding, OB-fold-like protein)
- AT1G28260 (Telomerase activating protein Est1)
- SMG7 (Telomerase activating protein Est1)
- RPA2 (replicon protein A2)
- MDO1 (telomere-capping, CST complex subunit)
- CTC1 (conserved telomere maintenance component 1)
- RPA32B (Replication protein A, subunit RPA32)

Complexes and other annotated entities (1):
- WHY1 complex: enables, IDA PMID:17217467

Further genes annotated to more specific terms (17):
- AT1G17520 (Homeodomain-like/winged-helix DNA-binding family protein)
- AT1G52950 (Nucleic acid-binding, OB-fold-like protein)
- AT1G54230 (Winged helix-turn-helix transcription repressor DNA-binding protein)
- AT1G54240 (winged-helix DNA-binding transcription factor family protein)
- AT1G54260 (winged-helix DNA-binding transcription factor family protein)
- AT1G72740 (Homeodomain-like/winged-helix DNA-binding family protein)
- AT2G04395 (Nucleic acid-binding, OB-fold-like protein)
- AT2G05642 (Nucleic acid-binding, OB-fold-like protein)
- AT4G19130 (Replication factor-A protein 1-like protein)
- AtPOT1b (Nucleic acid-binding, OB-fold-like protein)
- RAD50 (DNA repair-recombination protein (RAD50))
- RPA1A (replication protein A 1A)
- RPA70B (RPA70-kDa subunit B)
- RPA70C (Replication factor-A protein 1-like protein)
- RPA70D (Replication factor-A protein 1-like protein)
- TRB1
- TRB3

GO term: telomeric repeat DNA binding
Any molecular function by which a gene product interacts selectively and non-covalently with a telomeric DNA repeat sequence.
Identifier: GO:0042162
Synonyms: telomeric repeat binding
Parent terms: is a sequence-specific DNA binding
Child terms with annotated genes: double-stranded telomeric DNA binding (11); single-stranded telomeric DNA binding (13)
